# autosomal recessive limb-girdle muscular dystrophy type 2X

Organism: Danio rerio
Source: Alliance of Genome Resources disease annotations
Evidence codes: IEA electronic annotation

An autosomal recessive limb-girdle muscular dystrophy that has material basis in homozygous mutation in the BVES gene on chromosome 6q21.

Associated genes (1):
- popdc1 (popeye domain cAMP effector 1): implicated via orthology, IEA based on POPDC1 (Hsa)

Identifier: DOID:0110290
Synonyms: BVES-related condition; CARDIAC ARRHYTHMIA WITH INCREASED SERUM CREATINE KINASE; CARICK; LGMD2X; LGMDR25; limb-girdle muscular dystrophy, autosomal recessive 25
Parent terms: is a autosomal recessive limb-girdle muscular dystrophy; is a Cardiac Arrhythmias
